Organism: Homo sapiens
Source: ChEA3 tissue library, innate immunity
Content: genes co-expressed with the factor in samples of this tissue

Co-expressed genes (300):
ELAVL3, SULT4A1, CERS1, BEX2, TDRP, TAC1, CCDC181, TCEAL7, PHF21B, MAL2, FSTL5, TCEAL5, TMSB15A, YWHAE, CDK5R1, PPFIA3, NGRN, RALYL, SNAP25, BEX1, TUSC3, UCHL1, EN2, PREPL, CPE,
RP11-114H7.1, MRFAP1L1, PPIG, SNAP91, ATAD1, LSM14A, BEX5, HMGN1, ODAD4, PURG, DNALI1, NUDT11, STMN2, JAM3, NHLH2, CEBPG, OGA, DNER, RCN2, ADCYAP1, TUBB3, MAGEF1, MAGED4B, HABP4, SH3BGRL2,
CTNNA2, APLP1, PCDH8, IRX2, INA, NAP1L2, MAP9, NCAM2, RUNDC3A, RSF1, FAM171A1, RABGAP1, PARD3, SGCE, PCDH17, NOL4, ADCY5, TSPYL4, NPTX2, CD24, MLF1, ARMCX3, ZNF711, RGMB, CLIP3,
NCAN, POU4F1, GNG4, LMTK3, NDN, ZNF536, OLFM1, NAP1L3, PDZD4, FEZ1, FHL1, TMEFF2, MAPK8IP2, HS6ST2, KCNJ4, PSD2, KDM5B, ELAVL4, STMN3, KIAA0408, DOK4, IL17D, CACHD1, DIRAS1, CIMAP3,
CASD1, OLFM2, TCEAL2, REEP1, B4GALNT4, FAM184A, STMN4, UBFD1, EPB41L4B, SCHIP1, GNG3, BASP1, SYT4, NAPB, CAMTA1, HSDL1, TCAF1, NLGN4X, CRIP2, PDZRN3, CRMP1, FUBP3, TERF2IP, DZIP1, NUDT10,
SMC3, PPFIA2, GNAO1, SRCIN1, SCD5, ELAVL2, GRIA2, NAP1L5, PCDH10, PKIA, HNRNPA3P6, CASK, SLITRK1, NPAS3, BEX3, HTATSF1, PAX3, ZIC2, DTNA, NXPH4, GPRASP2, MLLT11, GRIK5, TRPC1, CXADR,
DLG3, POU3F3, WASF1, PCSK1N, NREP, ATP1A3, SLAIN1, MAGED4, YES1, CFDP1, TCEAL4, IRS1, PJA1, CHD5, TVP23C-CDRT4, NTM, GNG2, TRA2A, PTPRN2, CELF6, NSG2, AXIN2, BRSK2, DSCAM, GRIA4,
HNRNPDL, SOX11, NYAP1, PTBP2, NFIB, DDAH1, KIF21A, SOBP, GPM6A, LRCH2, SMARCA1, SLC25A4, EBF3, PCDHB14, FRRS1L, ATCAY, KLC1, PAFAH1B1, TMEM196, SGCB, ATRX, NOVA1, SCG3, MCF2L, KCNQ2,
RUNDC3B, TSPAN6, MYO5B, DTX3, RP11-382A20.3, GSTA4, DYNLL2, CCDC184, PNMA8A, BCHE, NDRG4, CDH2, ARHGAP39, MID1, SPINK5, GYG2, PLPPR4, MORN4, NALF1, TMEM14A, RP11-618P17.4, MTURN, TMEM35A, ZNF300, TUBB2B,
MAST1, SERTAD4, SCG2, PCDHA11, CRISPLD1, CTXN1, FMN2, CHGB, GTF2IP1, VANGL2, RBM24, RBFOX2, SV2A, IGFBP2, NADK2, MAPK8IP1, LRRN1, NCBP2, DPP10, SCGN, GPM6B, CASTOR3P, RAB3A, ACTL6B, TRAM1L1,
ZNF423, ENO2, NRXN2, PFN2, PTN, ATAT1, CHN1, EPHA7, CADM4, ZIC1, CADPS, TSPAN7, TUB, SOX1, PTPRD, HSPA12A, NRXN1, RFX4, DPYSL4, NR2F2, CDR1, PAK3, NRG3, KLHL1, ARFGEF3,
CADM2, FAM168B, FAM171B, B3GALNT1, MAP6, LDB2, RCOR2, CNTN1, DZIP3, CETN2, RP3-403A15.5, TSPAN5, JPH4, LRRIQ1, CBLN1, NLGN3, ZFYVE9, GDAP1L1, MYO16, RBFOX1, TUBB4A, PROM1, DACT1, FAXC, PCDH7

Transcription factor: UNCX (UNC homeobox)
